Organism: Homo sapiens
Source: Enrichr library Rummagene signatures
Set type: gene sets mined from supplementary tables of open-access papers
Resource: https://rummagene.com/

Labelled down (93):
DAZ3, ESRP1, CLDN6, POU5F1B, CTSV, EHD2, LRRN3, PLA2G7, PIPOX, VSNL1, HAPLN1, PCDH1, NBEA, EPHA7, PODXL, ACTC1, USP44, CD9, CTSL, SEL1L3, ANXA3, CYP2S1, SPRY4, THBS1, CAPN6,
DMKN, GLDC, NRIP3, TFPI, LRRTM1, PRKCB, PKDCC, WNT1, ZFHX4, DLX5, DAZ4, LHX5, CNTN2, PLAU, CHRNA3, LMO1, VAT1L, VRTN, PLP2, DAZL, ZIC3, SEZ6, ATP8A1, SEMA5B, MAP2,
DLK1, CDH9, PAX7, CDH1, ANXA1, DAZ1, WNT4, SYT2, KDR, OTX2, TUNAR, CACNG3, NPY, NCAN, MAL2, TEK, EGLN3, PAMR1, TTC29, SLC7A8, KRT19, LRRC4C, BMPER, POU5F1, DAZ2,
IER3, BST2, CHRNB4, CDH23, TFAP2A, ZFP42, SCGB3A2, BMP2, TPBG, PAX2, NMNAT2, GRIN2B, LGI1, LSR, DMBX1, SHISA2, PRSS8, IRS4

Gene set: PMC6101942-elife-35786-supp4.xlsx-NMP-NC D6 Vs D3 ANC-down-Unnamed 0
Study: PMC6101942
